Meckel syndrome 13
Rattus norvegicus, Alliance of Genome Resources disease annotations

A Meckel syndrome that is characterized by occipital encephalocele, polydactyly, polycystic kidneys, micrognathia, contractures, and perinatal lethality and that has material basis in homozygous or compound heterozygous mutation in the TMEM107 gene on chromosome 17p13.

Identifier: DOID:0080253
Synonyms: Meckel syndrome, type 13; MKS13
Parent terms: is a autosomal recessive disease; is a Meckel syndrome; is a polycystic kidney disease; is a polydactyly; is a Encephalocele
Evidence codes: IEA electronic annotation

Associated genes (1):
- Tmem107 (transmembrane protein 107): implicated via orthology, IEA based on TMEM107 (Hsa)
